Organism: Homo sapiens
Source: Harmonizome dataset GeneRIF Biological Term Annotations
Set type: biological term
Association: gene-biological term associations from literature-supported statements describing functions of genes
Measurement: association by literature curation

Genes (50):
- ALG2 (ALG2 alpha-1,3/1,6-mannosyltransferase)
- ATM (ATM serine/threonine kinase)
- ATR (ATR checkpoint kinase)
- BCL2L1 (BCL2 like 1)
- BCR (BCR activator of RhoGEF and GTPase)
- BIRC5 (baculoviral IAP repeat containing 5)
- CDK2 (cyclin dependent kinase 2)
- CDKN1A (cyclin dependent kinase inhibitor 1A)
- CDKN2AIP (CDKN2A interacting protein)
- CHEK1 (checkpoint kinase 1)
- CHEK2 (checkpoint kinase 2)
- CHEK2P2 (CHEK2 pseudogene 2)
- CHFR (checkpoint with forkhead and ring finger domains)
- DIABLO (diablo IAP-binding mitochondrial protein)
- E2F1 (E2F transcription factor 1)
- EIF4E (eukaryotic translation initiation factor 4E)
- FAAP24 (FA core complex associated protein 24)
- FANCA (FA complementation group A)
- FANCM (FA complementation group M)
- GADD45A (growth arrest and DNA damage inducible alpha)
- GMNN (geminin DNA replication inhibitor)
- HNF1B (HNF1 homeobox B)
- HSP90AA1 (heat shock protein 90 alpha family class A member 1)
- IDO1 (indoleamine 2,3-dioxygenase 1)
- IER5 (immediate early response 5)
- IRAK1 (interleukin 1 receptor associated kinase 1)
- KMT2A (lysine methyltransferase 2A)
- MDM2 (MDM2 proto-oncogene)
- MIR221 (microRNA 221)
- MIR222 (microRNA 222)
- MTOR (mechanistic target of rapamycin kinase)
- NBN (nibrin)
- NUP153 (nucleoporin 153)
- PEBP1 (phosphatidylethanolamine binding protein 1)
- PLK3 (polo like kinase 3)
- PPM1D (protein phosphatase, Mg2+/Mn2+ dependent 1D)
- PPP3R1 (protein phosphatase 3 regulatory subunit B, alpha)
- PTEN (phosphatase and tensin homolog)
- PTGS2 (prostaglandin-endoperoxide synthase 2)
- RHOB (ras homolog family member B)
- RPS6KA2 (ribosomal protein S6 kinase A2)
- SKP2 (S-phase kinase associated protein 2)
- SLC12A3 (solute carrier family 12 member 3)
- SPDYA (speedy/RINGO cell cycle regulator family member A)
- SSBP1 (single stranded DNA binding protein 1)
- TERT (telomerase reverse transcriptase)
- TIMELESS (timeless circadian regulator)
- TLR4 (toll like receptor 4)
- TLR5 (toll like receptor 5)
- TP53 (tumor protein p53)

Set: checkpoints
